acatalasia
Homo sapiens, Alliance of Genome Resources disease annotations

A peroxisomal disease characterized by loss of catalase activity in erythrocytes that has material basis in homozygous mutation in the CAT gene on chromosome 11p13.

Identifier: DOID:2582
Synonyms: acatalasemia; Acatalasemia Japanese Type; Acatalasemia Swiss Type; Catalase Deficiencies; Catalase Deficiency; CAT-RELATED CONDITION
Parent terms: is a peroxisomal disease
Evidence codes: IAGP association of genotype and phenotype; IEA electronic annotation

Associated genes (1):
- CAT (catalase): implicated, IAGP | implicated via orthology, IEA based on Cat (Mmu)
